Organism: Homo sapiens
Source: Probes & Drugs

Targets (6):
- ALDH1A1 (aldehyde dehydrogenase 1 family member A1): biochemical pActivity 5.65
- GAA (alpha glucosidase): biochemical pActivity 4.6
- NPSR1 (neuropeptide S receptor 1): biochemical pActivity 6.0
- POLB (DNA polymerase beta): biochemical pActivity 4.05
- SMN1 (survival of motor neuron 1, telomeric): biochemical pActivity 8.0
- TSHR (thyroid stimulating hormone receptor): biochemical pActivity 5.3

Compound: PD229722
